# incudomalleolar fusion

Organism: Mus musculus
Source: Mouse Genome Informatics, Mammalian Phenotype annotations of single-gene genotypes

bony fusion of the incus and the malleus into a single structure

Genes whose perturbation gives this phenotype (3):
- Ednra (endothelin receptor type A): Ednra<tm6(Edn1)Hku>/Ednra<+> PMID:19017795
- Enpp1 (ectonucleotide pyrophosphatase/phosphodiesterase 1): Enpp1<asj>/Enpp1<asj> PMID:27959908
- Ank (progressive ankylosis): Ank<tm1.1Ejr>/Ank<tm1.1Ejr> PMID:19257826

Identifier: MP:0030110
Synonyms: incudomallear fusion
Parent terms: is a fusion of middle ear ossicles
